mitotic G1 DNA damage checkpoint signaling
Xenopus laevis, Gene Ontology annotations

A signal transduction process that contributes to a mitotic cell cycle G1/S transition DNA damage checkpoint.

Identifier: GO:0031571
Synonyms: intracellular signal transduction involved in G1 DNA damage checkpoint; intracellular signal transduction involved in G1/S DNA damage checkpoint; intracellular signal transduction pathway involved in G1 DNA damage checkpoint; intracellular signal transduction pathway involved in G1/S DNA damage checkpoint; intracellular signaling cascade involved in G1 DNA damage checkpoint; intracellular signaling cascade involved in G1/S DNA damage checkpoint
Parent terms: is a mitotic DNA damage checkpoint signaling; is a mitotic G1/S transition checkpoint signaling
Aspect: biological process
Evidence codes: ISS sequence or structural similarity

Genes annotated directly: acts upstream of or within, ISS (4):
ccnd1.L, fbxo31.L, fbxo31.S, prkdc.L
